Curated Gene Ontology annotations of one organism
Evidence codes: EXP inferred from experiment; IC inferred by curator; IDA direct assay; IMP mutant phenotype; IPI physical interaction; ISS sequence or structural similarity

cytochrome complex (cellular component, GO:0070069)
- ccoO1 (Cytochrome c domain-containing protein): part of, IDA PMID:20576851; part of, IPI with UniProtKB:D9IA43, UniProtKB:D9IA45 PMID:20576851
- ccoP1 (Cbb3-type cytochrome c oxidase subunit CcoP1): part of, IDA PMID:20576851; part of, IPI with UniProtKB:D9IA43, UniProtKB:D9IA44 PMID:20576851
- ccoN1 (Cbb3-type cytochrome c oxidase subunit CcoN1): part of, IDA PMID:20576851; part of, IPI with UniProtKB:D9IA44, UniProtKB:D9IA45 PMID:20576851

cytoplasm (cellular component, GO:0005737)
- pheA (Bifunctional chorismate mutase/prephenate dehydratase): located in, ISS

periplasmic space (cellular component, GO:0042597)
- nosZ (Nitrous-oxide reductase): part of, IDA PMID:2170125
- nosD (Probable ABC transporter binding protein NosD): located in, EXP PMID:2170125

plasma membrane (cellular component, GO:0005886)
- ccoP1: located in, ISS
- pilD (Prepilin leader peptidase/N-methyltransferase): located in, ISS
- ccoN1: located in, ISS
- ccoP2 (Cbb3-type cytochrome c oxidase subunit CcoP2): located in, EXP PMID:12070166

respiratory chain complex (cellular component, GO:0098803)
- ccoN1: located in, IC PMID:20576851

aspartic-type endopeptidase activity (molecular function, GO:0004190)
- pilD: enables, ISS

chorismate mutase activity (molecular function, GO:0004106)
- pheA: enables, EXP PMID:1919506

copper ion binding (molecular function, GO:0005507)
- ccoN1: enables, IDA PMID:20576851

cytochrome-c oxidase activity (molecular function, GO:0004129)
- ccoN1: enables, IC PMID:20576851

glucan 1,4-alpha-maltotetraohydrolase activity (molecular function, GO:0033910)
- amyP (Glucan 1,4-alpha-maltotetraohydrolase): enables, EXP PMID:10556241; enables, EXP PMID:9281429; enables, EXP PMID:2646279

heme binding (molecular function, GO:0020037)
- ccoN1: enables, IDA PMID:20576851

iron ion binding (molecular function, GO:0005506)
- ccoN1: enables, IDA PMID:20576851

nitric oxide reductase activity (molecular function, GO:0016966)
- norB (Nitric oxide reductase subunit B): enables, IMP PMID:7508388

nitrous-oxide reductase activity (molecular function, GO:0050304)
- nosZ: enables, EXP PMID:3000778

oxidoreductase activity, acting on paired donors, with incorporation or reduction of molecular oxygen (molecular function, GO:0016705)
- ccoN1: enables, IC PMID:20576851

oxygen binding (molecular function, GO:0019825)
- ccoN1: enables, IC PMID:20576851

prephenate dehydratase activity (molecular function, GO:0004664)
- pheA: enables, EXP PMID:1919506

proton transmembrane transporter activity (molecular function, GO:0015078)
- ccoN1: contributes to, IC PMID:20576851

quinol-cytochrome-c reductase activity (molecular function, GO:0008121)
- ccoN1: enables, IC PMID:20576851

aerobic electron transport chain (biological process, GO:0019646)
- ccoN1: involved in, IC PMID:20576851

aerobic respiration, using ferrous ions as electron donor (biological process, GO:0019411)
- ccoN1: involved in, IC PMID:20576851

copper ion import (biological process, GO:0015677)
- nosZ: involved in, IMP PMID:2170125

electron transport coupled proton transport (biological process, GO:0015990)
- ccoN1: involved in, IC PMID:20576851

oxidative phosphorylation (biological process, GO:0006119)
- ccoN1: involved in, IC PMID:20576851

proton transmembrane transport (biological process, GO:1902600)
- ccoN1: involved in, IC PMID:20576851

Organism: Stutzerimonas stutzeri
